# Internal carotid agenesis

Organism: Homo sapiens
Source: Enrichr library Rare Diseases GeneRIF Gene Lists
Set type: genes associated with a disease
Resource: https://www.ncbi.nlm.nih.gov/gene/about-generif

Genes (14):
CRP PCSK9 SERPINA1 RNF213 LRP6 AKR1B1 MMP2 HFE SP4 PON1 MMP12 TP53 HOXA1 OTX2
